Organism: Caenorhabditis elegans
Source: WormBase phenotype annotations

Genes whose perturbation gives this phenotype (11):
- ced-10 (Ras-related protein ced-10): (RNAi) WBPaper00005004
- mom-5 (Protein mom-5): (allele) WBPaper00026706
- unc-39 (Homeobox protein unc-39): (allele) WB:WBVar00054452; (allele) WB:WBVar00143068
- cam-1 (Tyrosine-protein kinase receptor cam-1): (allele) WBPaper00006269
- sdn-1 (Syndecan;putative syndecan): (allele) WBPaper00026825
- rac-2 (Ras-related protein rac-2): (RNAi) WBPaper00005004
- cfz-2 (Frizzled-2): (allele) WBPaper00026706
- vab-8 (Kinesin-like protein vab-8): (allele) WBPaper00024898
- ceh-10 (Homeobox protein ceh-10): (allele) WB:WBVar00054467
- cwn-2 (Protein Wnt-2): (allele) WBPaper00026706
- unc-73 (CRAL-TRIO domain-containing protein;DH domain-containing protein;Rho guanine nucleotide exchange factor 26;Triple functional domain protein): (allele) WBPaper00032941

Phenotype: CAN cell migration variant
Variation in the migration pattern of CAN neurons. In C. elegans, CAN neurons move posteriorly from their birthplace in the head to positions near the middle of the embryo.
Identifier: WBPhenotype:0000232
Parent terms: is a posterior neuron migration variant
